vitamin D 25-hydroxylase activity
Canis lupus familiaris, Gene Ontology annotations

Catalysis of the reaction: calciol (vitamin D3) + reduced [NADPH--hemoprotein reductase] + O2 = calcidiol + oxidized [NADPH--hemoprotein reductase] + H2O + H+.

Identifier: GO:0030343
Synonyms: cholecalciferol 25-hydroxylase activity; vitamin D3 25-hydroxylase activity
Parent terms: is a steroid hydroxylase activity
Aspect: molecular function
Evidence codes: IBA biological aspect of ancestor; IEA electronic annotation

Genes annotated directly (1):
- LOC119865014 (vitamin D 25-hydroxylase): enables, IEA; IBA
